mucopolysaccharidosis type IIID
Drosophila melanogaster, Alliance of Genome Resources disease annotations

A mucopolysaccharidosis III that has material basis in homozygous or compound heterozygous mutation in GNS on chromosome 12q14.3.

Identifier: DOID:0111402
Synonyms: GNS deficiency; MPS 3 D; MPS3D; MPS III D; MPS IIID; MPS IIID - Sanfilippo syndrome D
Parent terms: is a autosomal recessive disease; is a mucopolysaccharidosis III
Evidence codes: IEA electronic annotation

Associated genes (1):
- CG18278 (uncharacterized protein): implicated via orthology, IEA based on GNS (Hsa)
